Organism: Mus musculus
Source: Enrichr library ChEA 2022
Set type: target genes near binding peaks of a transcription factor in ChIP experiments
Resource: https://maayanlab.cloud/chea3/

Genes (1510):
Dok5, Rif1, Slc25a24, Stau1, Rgs13, Bdnf, Camk1d, Sdccag8, Adra2b, Napb, Pdrg1, Il15ra, Rngtt, Kdm5b, Atp9a, Creb1, Arl6ip6, Negr1, Lct, Mybl1, Cyp27a1, Pdhx, Lhx8, Rabgap1, Rpn2,
Wdr47, Vsx1, Gin1, Prdm12, Ppfia4, Jph1, Pdc, Zranb3, Nucks1, Rbm44, Ifi211, Itm2c, Fap, Cops8, Kifap3, Nav1, Il1b, Cd34, Zbed6, Psmd14, Dennd1b, Ntng2, Nms, Jak1, Kcnj9,
Tspan18, Tbc1d8, Gbx2, Ikbke, Pigr, Cwc22, Mageb3, Lpcat4, Sox13, Psmb7, Pak6, Il19, Ncf2, Hlx, Rnasel, Lhx3, Lypd6, Tet2, Ano3, Cyp7b1, Sla2, Igfbp5, Ngef, Sccpdh, Hnrnpu,
Lpgat1, Gli2, Ism1, Acss2, Dedd, Man1a2, Hsd17b12, Lbr, Fsip1, Mgst3, Lad1, Atp8b4, Lrrn2, Zfp64, Slc4a3, Pik3c2b, Edn3, Abl2, Pdyn, Mapkbp1, Fam174a, Syt2, Gpr52, Kmo, Psen2,
Ica1l, Cd5l, Myog, Timm17a, Slc19a3, Spata16, Fam78a, Ptges2, Hsfy2, Ecel1, Lime1, Ehf, Mcm6, Bhlhe23, Fmod, Adora1, Gad1, Vcpip1, Abo, Scg2, Pou2f1, Tns1, Lyg1, Rabgap1l, Gpr161,
Osbpl9, Olfm1, Mertk, Sack1d, Ly96, Pkp1, Atf6, Gpr25, Snrpb2, Lhx2, Eif3j1, Coq10b, Copa, Optc, Pax8, Ahctf1, Slc30a1, Ppp1r15b, Tnp1, Nup214, Chn1, Cse1l, Zbtb43, Lrrc57, Adipor1,
Ttc21b, Abcb6, Myt1, Ryr3, Fbln7, Galnt3, Lrp4, Uxs1, Igsf3, Mmp24, Rcor3, Pamr1, Sphkap, Hao1, Neurog2, Smyd2, Aim2, Creg1, Pard6b, Dars2, Bard1, Dsel, Gjd2, Hibch, Snrpe,
Prrx1, Trpm7, Rab3gap2, Kif14, Ttpal, Inpp5d, Ccdc93, Nsmaf, Rnf149, Cd247, Armc9, Glb1l, Npas2, Lrsam1, Chd6, Nphp1, Acss1, Acbd5, Bend6, Tram2, Ppip5k1, Fmnl2, Vash2, B3galt2, Ube2v1,
Neurl3, Ttc17, Mafb, Nr1i3, Kif21b, Lyg2, Ier5, Cat, Dstyk, Hmcn1, Top1, Fmo1, Inhbb, Samhd1, Mapre1, Slamf9, Pld5, Frmd5, Adar, Slc20a1, Gata5, Nat10, Snai1, Rprm, Mllt10,
Hhat, Nhlh1, Pmepa1, Tstd1, Mapkap1, Fzd5, Ptpn14, Nfkb1, Raly, Cnot12, Nostrin, Cr1l, Prnd, Boll, Dnpep, Fnbp1l, Chchd5, Gpatch2, Cyp24a1, Spint1, Spata3, Prokr2, Nr4a2, Rpl7, Il1rl2,
Igsf9, Golga1, Mpp4, Fcer1a, Stk25, Itih2, Ndufs1, Bcl2, Satb2, Frzb, Nrp2, Smarcal1, Htr2b, Cd244a, Kcns1, Ankrd16, Slc39a12, Pla2r1, Ptbp2, Tshz2, Pdcd1, Wdr38, Pex19, Pycr2, Apbb1ip,
Slc25a25, Ptprc, Smyd3, Fbn1, Rb1cc1, Creg2, Myo3a, Slc7a11, Ugt1a5, Echdc3, Sft2d2, Sf3b1, Adra1d, Nhej1, Irs1, Rp1, Cyb5r1, Pth2r, Il20, Neurod1, Cdh19, Lmod1, Ncstn, Scyl3, Klhl12,
Ahcy, Nr6a1, Kctd3, Prdm14, Ggt7, Adhfe1, Plcl1, Dnm3, Pogk, Plekhm3, Ddx18, Rspo4, Fubp3, Nup188, Qsox1, Slc25a12, Fcrla, Uchl5, Cd2, Ncs1, Fam163a, Adamtsl2, Ddx31, Plekha6, Klhdc9,
Xpr1, Sele, Ldlrad3, Nme7, Pygb, Cacnb4, Dusp23, Tnn, Mdm4, Pcdh10, Tmem87a, Nxt1, Slc40a1, Slc26a9, Apcs, Tsen15, Scn7a, Sun5, Pde6d, Sntg1, Gorab, Pdss1, Commd3, Degs1, Prelp,
Tmem182, Cnst, Cst3, Secisbp2l, Cds2, Skil, Garnl3, Cdk5rap1, Egfl7, Ugt1a1, Kcnj3, Ramp1, Chac1, B4galt3, Sdhc, Mgat5, Plcb1, Gorasp2, Abca12, Cox4i2, Mettl13, Aven, Slc12a6, Aspm, Ahcyl1,
Trak2, Myo1b, Bahd1, Ccl20, Il21, Fshb, Cops7b, Rpl31, Pappa2, Irf6, Xcl1, Il1a, Ino80, Ankrd45, Cstf3, Ivd, Tnnt2, Angptl2, Mrpl44, Gpbar1, Crygc, Txndc9, Tnfsf18, Ddx59, Efhc1,
Tmem14a, Cpxm1, Trim44, Dynlrb1, Phf21a, Slco4a1, Mrpl30, Tcp11l1, Eif3m, Cul3, Rpl37a, Prg4, Znhit6, Il1r2, Pign, Fcamr, Stk36, Col9a1, Eif2s2, Fcer1g, Agap1, Gpa33, Nphs2, Stam, Slc2a10,
Itpkb, Mrps26, Cops2, Vps4b, Lamb3, Kiss1, Tnik, Farsb, Nckap1, Als2, Alpk1, Ush2a, Fjx1, Itih5, Ift54, Dapl1, Khdrbs2, Ctdspl2, Cspp1, Zap70, Slamf1, Mgat4a, Msc, Capn3, Nfasc,
Dbi, Bok, Psmf1, Hipk3, Kcnq2, Capn2, Ndufs2, Dusp12, Ctcfl, Psmd1, Chst14, Fbxo36, Itln1, Elf5, Mpzl1, Cxcr1, Des, Itga4, Tfb2m, Rnf2, Traf1, Asb17, Kdm2b, Bcas1, Lhx9,
Tmem177, Rab14, Fam135a, Cd82, Hnrnpr, St8sia4, Scrt2, Pcmtd2, Resp18, St18, Eif4e2, Ccnt2, Pigm, Nckap5, Stk4, Tpr, Nek7, Prim2, Bcl2l1, Adcy10, Crb1, Mreg, Sall4, Zfand2b, Aox1,
Xkr9, Agfg1, Msrb2, Eif2ak4, Srgap2, Eeig1, Pax1, Ano7, Rbm17, Ints7, Uck2, Nkx2-4, Slc35f5, Gpat2, Pigk, Spag16, Xpa, Med27, Nek2, Col4a4, Ipo9, Cytip, Tmem37, Tubgcp4, Tmem81,
Cacnb2, Rbbp5, Arl4c, Srp14, Cpa6, Ada, Nxph2, Rgs2, Csnk2a1, Smap1, Bcl2l11, Nebl, Sox17, Vps18, Wt1, Atp6v1h, Gpc1, Idh1, Rtf1, Ppip5k2, Rasgrp1, Tyro3, Rnpep, Casq1, Tnfsf4,
Kcnj10, Adam23, Slc16a1, Vangl2, Gpr176, Ankrd50, Plekhb2, Shisa4, Apoa2, Ttl, Rab17, Depdc7, Pmp2, Paqr8, Stat4, Ccdc150, Cdc42bpa, Chit1, Mall, Hdc, Ccdc73, Slco5a1, Arhgap15, Arpc5, Rasal2,
Serpinb11, Serpinc1, Kcnk2, Emilin3, Igfbp2, Sh3bp4, Tmeff2, Cep152, Edem3, Vps39, Ghrh, Gpr21, Pecr, Asb1, Per2, Alkbh3, Slc38a11, Dusp2, Med12l, Fmn2, Spg11, Spc25, Tmem183a, Tmem63a, Mastl,
Sord, Sp3, Bag2, Elf3, Tmem53, Pde5a, Cadm3, Grb14, Arhgef4, Gtf3c4, Slco4c1, Rag2, Spopl, R3hdm1, Mstn, Sumo1, Immp1l, Cbfa2t2, Enah, Neu2, Selp, Fnbp1, Ikzf2, Scg5, Nfe2l2,
Notch1, Oprk1, Atg16l1, Itpka, Rxrg, Nphp4, Slc41a1, C1ql3, Nab1, Crp, Cd44, Col5a2, F3, Stard7, Klf7, Lrp2, St6galnac3, Syt14, Vsig8, Cubn, Fbxo28, Lyplal1, Col19a1, Chml, Hspe1,
Chrna4, Carf, Tpp2, Ccdc3, Ehd4, Rab3gap1, Guca2a, Sp110, Mettl14, Slc1a2, Slc67a2, Gtf3c3, Sycp2, Syt6, Rassf5, Rrs1, Mr1, Ddx27, Sned1, Drc8, Wdr64, Tor1aip2, Col5a1, Tbx15, Itpripl1,
Ubr1, Usp8, Usp40, Uhmk1, Mocs3, Ildr2, Thap4, Hmgb4, Ctnnbl1, Ptp4a1, Ivns1abp, Dpt, Arhgap30, Fmo2, Scly, Ankrd44, Traf6, Ly9, Cxxc4, Gpr35, Arpc2, Plcd4, Src, Xrn2, Tram1,
Prex2, Vcam1, Mrpl15, Gpr45, Zbtb46, Igsf8, Cdc7, Eid1, Ppp1r1c, B2m, Angel2, Pld1, Mmadhc, Cd93, Foxa2, Gsta3, Tnni1, Imp4, Wnt6, Il18rap, Nmur1, Ino80d, Atic, Pm20d1, Cdh26,
Teddm1a, Ube2t, Acvr2a, Zfyve9, Ppp2r5a, Cenpf, Ppp1r16b, Exd1, Fzd7, Lmx1b, Cdh22, Rnf220, Bmp2, Rrp15, Cenpl, Ctse, Tmx4, Ndufb3, Wnt10a, Shc4, Klhdc8a, Slamf7, Fpgs, Aqr, Usp6nl,
Kif26b, Kif1a, Ptprt, Snrpb, Qser1, Eif2d, Bub1b, Fam178b, Cxcr4, Veph1, Rgs16, Snph, Lmx1a, Pkn2, Ckap2l, Nmnat2, Erbb4, Pask, Mars2, Kcnb1, Macrod2, Astn1, Gpr37l1, Abtb2, Dytn,
Rcsd1, Nup160, Rab23, Asnsd1, Eif5b, Flrt3, Lypd6b, Cacybp, Xrcc5, Fam124b, Pla2g4d, Npbwr1, Thbs1, Actr1b, Lamc1, Apip, Spata17, Fam72a, Fam117b, Gca, Cdh4, Zbtb41, Lman2l, Crispld1, Sardh,
Lgsn, Acvr1, Adh4, Vil1, Stam2, Ncaph, Prr5l, Cdh20, Epc2, Stk35, Casp8, Kctd18, Dnajc24, Gmppa, Aamp, Parp1, Dcaf6, Glul, Olfml3, Dnajc6, Lrrc52, Ptpra, Itgb6, Ndufa10, Tanc1,
Elmo2, Ppp6c, Npl, Commd7, Pfdn2, Nos1ap, Rbms1, Lactb2, Pla2g4a, Tgfb2, Upp2, Dync1i2, Farp2, Nrarp, Wwp1, Myoc, Rgs7, Cdk5r2, Tmem198, Fhl2, Sulf1, Pcp4l1, Stradb, Vstm2l, Rfxap,
Rassf2, Trim45, Actr5, Cep350, Tcea1, Mrps9, Cdca8, Nr4a3, Rc3h1, Pcsk2, Tmbim1, Esf1, F13b, Jag1, Hsd17b7, Dnajc17, Asb18, Rgs8, Tbc1d20, Lgr4, Zswim5, Mcm8, Ube2w, Rnf24, Tagln2,
Pter, Ptgis, Mybph, Mcm3, Baz2b, Pms1, Gatm, Uggt1, Arfgef2, Mtx2, Tiprl, Ehmt1, Cst7, Phf3, Cdca7, Ogfrl1, Arid5a, Aldh9a1, Ptma, Il10, Ebf4, Ntng1, Slamf6, Wdr26, Dclk1,
Mkks, Rbm12, Sgk3, Mrps14, Tatdn3, Myo3b, Gpr88, Pdk1, Cdan1, Clk1, Gpr39, Tcf15, Slc32a1, Rps6kc1, Fam168b, Wdfy1, Chmp4b, Sox18, Cyp20a1, Sfmbt2, Pfdn4, Gfra4, Tmcc2, Olfml2b, Gpcpd1,
Psd4, Atp11b, Scn1a, Fgf7, Rdh10, Rgs18, Grem1, Dtd1, Cdh7, Nkx2-2, Mfsd6, Nmd3, Cnga3, Tada1, Slc22a15, Tasp1, Traf5, Ankar, Chrm4, Slc9a2, Rgs5, Cfhr1, Gstcd, Elp4, Slc30a4,
Rims4, Grem2, Tnr, Ccnyl1, Il1r1, Icos, Ttbk2, Il18r1, Acbd3, Ptpn4, Csrp1, Plxdc2, Entpd6, Kcnh1, Lancl1, Atf3, Slc24a5, Zscan29, Klhl20, Dnajc1, Csrnp3, Dhx9, Kcnd3, Slc23a2, Ap1s3,
Zzz3, Pid1, Tgfbrap1, Slc9a4, Bmf, Dstn, Sh3glb2, Susd4, Muc15, Nck2, Cxcr2, Lemd1, Ly75, Chi3l1, Pla2g4b, Ubap2, Tomm40l, Zcchc2, Hecw2, Prdx6, Blcap, Hck, Zc3h11a, Gpr55, Arl5a,
Pigc, Vtcn1, Ap4e1, Phlpp1, Serpinb10, Speg, Kcnh7, Lypla1, Angptl1, Mbd5, Mylk2, Rev1, Capn8, Bzw1, Cnnm3, Qsox2, Ola1, Terf1, Bbox1, Ptf1a, Sgpp2, Prnp, Elk4, Fcgr2b, Smox,
Ubxn4, B3gat2, Cngb3, Naa20, Ptx3, Wdsub1, Asxl1, Slc45a1, Apobec4, Tnfrsf11a, Cr2, Ptgs2, Slc2a1, Pax3, Rfx8, Prox1, Fibin, Pip4k2a, Usp20, Bpnt1, Exosc2, Vapb, Mael, Mpped2, Cacna1b,
Sema6d, Pfkfb3, Col3a1, Pam, Cd101, Trpa1, Cnnm4, Rgs1, Steap3, Dner, Lamc2, Tor3a, Pigt, Inpp4a, Ttll11, Gpr158, Pde11a, Slc9a8, Trip12, Polr1b, Atrn, Myl9, Snap23, Insm1, Commd9,
Lmo2, Hnrnpa3, Rims1, Frmd4a, Tm4sf20, Atp2b4, Vwc2l, Tmem185b, Pkhd1, Dtl, Cab39, Usf1, Jmjd7, Mlph, Fam98b, Oip5, Ctla4, Tank, Rgs4, Stxbp1, Rnf152, Pfkfb2, Kcng1, Lypd1, Lhx4,
Gdap1, Nif3l1, Il17f, Chrnd, Tsc22d2, Barhl1, Tmem70, Lipt1, Atp1b1, Rnd3, Wdr5, Zc3h6, Gulp1, Kif18a, Dbh, Fmo3, Btf3l4, Kif3b, Ncoa3, Esrrg, Kcna4, Xkr7, Ralgps2, C1ql2, Siah2,
Lrig2, Adamts4, Tgm6, Plcb4, Ralgps1, Xkr4, Siglec1, Ddr2, Ercc5, Cfh, Sptlc3, Rbm46, Etnk2, Dst, Kdsr, Tcfl5, Avpr1b, Prkag3, Acad9, Plxna2, Vav2, Pax6, Dlgap4, Tbx19, Cobll1,
Arhgap11a, Fahd2a, Bmpr2, Yme1l1, Rapgef1, Slc2a8, Fbxo3, Mogat1, Mark1, Rgl1, Tm9sf4, Tm4sf1, Zbtb37, Glrx2, Mybphl, Atp6v1g3, Camk1g, En1, Dnmt3b, Ccdc121, Pla2g4e, Haus2, Nenf, Gata3, Clasp1,
Tmem131, Lax1, Nppc, Arhgap40, Prpf40a, F11r, Prdm11, Nit1, Nacc2, Mapkapk2, Btg2, Usp50, Itga8, Ptpn18, Lmbrd1, Id1, Bfsp1, Ptprn, Lin7c, Tgm2, Slc12a1, Fam107b, Tox2, Slc30a10, Pla2g4f,
Caprin1, Lrrfip1, Ralgapb, Pikfyve, Ier5l, Tyw3, Fmo4, Fn1, Gapvd1, Arl8a, Rgs20, Wdr75, Arhgap21, Penk, Shox2, Sertad4, Kcnt2, Serpinb8, Fcrlb, Tgm3, Dut, Dtwd1, Abcb11, Mc3r, Rabif,
Batf3, Strbp, Ankrd39, Alpi, Tmem163, Golt1a, Dgkd, Stau2, Cacna1e, Ankrd23, Kif16b, Mga, Slc19a2, Dock10, Kcnj13, Itch, Gpd2, Csf1, Eya1, Noxa1, Gcg, Ass1, Serpinb2, Dcaf8, Serpine2,
Otos, Cd48, Dsn1, Vma22, Sack1c, Ubac1, Cps1, Hs2st1, Ncoa6, Col20a1, Fign, Nek6, Phlda3, Serpinb12, Epha4, Stk11ip, Ube2f, Yod1, Lgr6, Slamf8, Bmp7, Il24, Srp9, Ncoa2, Dpp4,
Dnajc5b, Ripk2, Tmem9, Gigyf2, Sel1l2, Stat1, Soat1, Akt3, Sema4c, Lpar3, Galnt5, Blzf1, Fam171a1, Ciao1, Rapgef4, Galk2, Cdc73, Rpl34, Dusp10, Pard3b, Armc3, Snap25, Smg7, Prex1, Spred1,
Cacna1s, Ngf, Prkcq, Anapc1, Ppm1l, Vim, Tsn, Ppox, Raph1, Trpm8, Slc24a3, Abi1, Capn10, Tnfrsf9, Hs6st1, Mff, Rd3, Sec16b, Stx6, Sp100, Lefty2, Polr3k, Nvl, Acoxl, Twist2,
Magoh, Ccdc34, Slc39a10, Fastkd2, Acmsd, B3gnt7, Slc45a3, Pkig, Cdc25b, G6pc2, Angpt4, Phf20, Nsl1, Arhgap29, Rbm38, Serpinb5, Otud1, Exo1, Inpp1, Trdmt1, Marco, Ralgapa2, Gad2, Atp1a4, Ralb,
Mpz, Myl1, Nuak2, Kcnt1, Espnl, Unc80, Setd7, Sulf2, Rrbp1, Arfgef1, Rin2, Ufm1, Lin9, Wipf1, Zbtb40, Ccdc148, Pcmtd1, Dpp10, Nuf2, Cox5b, Chpf, Mixl1, Sirpa, Kcnn3, Zc3h8,
Pbx1, Ccdc32, Klf17, B4galt5, Tshb, Vangl1, Cd46, Fam78b, Cd55, Ihh, Cntn2, Eya2, Rhbdd1, Pgap1, Ifi209, Sell, Stk17b, Fev, Dyrk3, Ppp1r12b, Dhx35, Tdrd5, Vamp4, Rcn1, Cnpy1,
Gtsf1l, Traf3ip3, Spats2l, Thsd7b, F5, Gtf2b, Rpe, Chgb, Plcg1, Gpr107, Ccdc141, Slc16a14, Fam20b, Hnmt, Map1lc3a, Blvra, Acbd6, Lmo4, Nbeal1, Nr5a2, Rad51, Opn3, Pdcl3, Il1rl1, Rbl1,
Abi2, Insig2, Lrrc55, Hdac4, Tsga10, Slc4a11, Ttll4, Hdlbp, Cflar, St8sia6, Slc23a3, Cd84, Serpinb7, Il17a, Ufc1, Klhl30, Gnas, Kcne4, Usp21, Actr3, Atp1a2, Spp2, Dis3l2, Rsu1, Bend7,
Cnih4, Tmco1, Uap1, Stk39, Cnih3, Osgepl1, Cdk15, Nmt2, Aff3, Fmn1, Slc7a14, Unc50, Serpinb13, Rxra, Fcrl6, Zmynd8, Myoz2, Rbck1, Kcnb2, Tgm7, Gls, Cep170, P2ry1, Rpl22l1, Slc5a12,
Col4a3, Sephs1, Chst10, Sctr, Tmem87b, Cdk18, Hsd11b1, Ucma, Map4k4, Scand1, Acadl, Cops5, Ptpn7, Cfc1, Ephx1, Kcnq5, Lefty1, Galnt13, Pabpc4l, Sstr4, Tmc2, Ift52, Cd28, Ptgs1, Lonrf2,
Wdr76, Tspan5, Trpc3, Nfatc2, Ptpn1, Zdbf2, Npepl1, Zfyve19, Trpc4ap, Pi15

Gene list: NMYC 18555785 Chip-Seq ESCs Mouse
Study: PMID:18555785
